CORUM Protein Complexes
Organism: Homo sapiens
Source: Harmonizome
Proteins participating in complexes by manual literature curation

CASP2, CRADD, PIDD1 (PIDDsome complex)
BAZ1B, SMARCA5 (WICH complex; An ISWI complex that contains an ATPase subunit of the ISWI family (specifically SNF2H in mammals, which contain two ISWI homologs) and WSTF (Williams Syndrome Transcription Factor). WICH plays roles in regulation of RNAP I and III transcription and in DNA replication and repair. (Gene Ontology, GO_0090535))
BAZ1A, CHRAC1, POLE3, SMARCA5 (HuCHRAC complex)
RAB11A, RAB11FIP1 (RCP-Rab11 complex)
NPM1, NUCLEOLIN, PARP1, SWAP70 (SWAP complex)
APBA1, CASK (CASK-MINT complex)
CASK, LIN7A (LIN2-LIN7 complex)
API5, FGF2 (FIF-FGR2 complex)
GTF2I, HDAC1, HDAC2, KDM1A, ZMYM3 (XFIM complex)
RAD51B, RAD51C, RAD51D, XRCC2 (BCDX2 complex; A DNA recombinase mediator complex that contains the Rad51 paralogs RAD51B, RAD51C, RAD51D, and XRCC2, or orthologs thereof. (Gene Ontology, GO_0033063))
AGO2, ZFP36 (TTP-AGO2 complex)
ASH2L, CCNY, RBBP5, SETD1B, WDR5, WDR82 (Set1B complex)
CALCRL, RAMP3 (CRLR-RAMP3 complex)
PRKN, PARK7, PINK1 (PPD complex)
KAT8, MORF4L1 (MAF2 complex)
CALCRL, RAMP1 (CRLR-RAMP1 complex)
RAD51B, RAD51C (RAD51B-RAD51C complex; A DNA recombinase mediator complex that contains the Rad51 paralogs RAD51B and RAD51C, or orthologs thereof. (Gene Ontology, GO_0033066))
HDAC1, HDAC2, HMG20B, KDM1A, PHF21A, RCOR1 (BHC complex)
RTP1 (Olfr992-Rtp1 complex)
KANSL1, KAT8, MSL2, MSL3 (MSL complex; A histone acetyltransferase complex that catalyzes the acetylation of a histone H4 lysine residue at position 16. In human, it contains the catalytic subunit MOF, and MSL1, MSL2 and MSL3. (Gene Ontology, GO_0072487))
DDB1, DDB2 (DDB complex)
AP1G1 (APLG1-Rababtin5 complex)
GINS1, GINS2, GINS3, GINS4 (GINS complex; A heterotetrameric protein complex that associates with replication origins, where it is required for the initiation of DNA replication, and with replication forks. (Gene Ontology, GO_0000811))
CALCRL, RAMP2 (CRLR-RAMP2 complex)
RXRB, THRB (THRB-RXRB complex)
CHD4, HDAC1, MBD3, MTA2, RBBP4 (PID complex)
NR0B2, NR5A2 (SHP-NR5A2 complex)
ERCC1, ERCC4, RAD52 (RAD52-ERCC4-ERCC1 complex; A nucleotide-excision repair complex formed by the association of the heterodimeric endonuclease XPF/ERCC4-ERCC1 (Rad1p and Rad10p in S. cerevisiae) with the RAD52 protein. (Gene Ontology, GO_0070312))
DNMT1, GTF2F1, GTF2H4, HBG1 (HPFH(-198) complex)
APP (APP-TIMM23 complex)
